Organism: Mus musculus
Source: miEAA, TransmiR Transcription factors precursor

microRNAs (1):
mmu-mir-6236

microRNA set: Pax5
